microRNA set: Armcx4
Species: Mus musculus
Database: miEAA, miRTarBase mature

microRNAs (1):
mmu-miR-340-5p
